GO term: outer ear morphogenesis
Species: Mus musculus
Database: Gene Ontology annotations
Description: The process in which the anatomical structures of the outer ear are generated and organized. The outer ear is the part of the ear external to the tympanum (eardrum). It consists of a tube (the external auditory meatus) that directs sound waves on to the tympanum, and may also include the external pinna, which extends beyond the skull.
Identifier: GO:0042473
Parent terms: is a embryonic morphogenesis; part of ear morphogenesis
Aspect: biological process
Evidence codes: IEA electronic annotation; IGI genetic interaction; IMP mutant phenotype; ISO sequence orthology

Genes annotated directly (9):
- Fgfr1 (fibroblast growth factor receptor 1): acts upstream of or within, IMP PMID:15630379
- Gas1 (growth arrest specific 1): acts upstream of or within, IMP PMID:17525797
- Tbx1 (T-box 1): acts upstream of or within, IMP PMID:16600992
- Prkra (protein kinase, interferon inducible double stranded RNA dependent activator): acts upstream of or within, IMP PMID:16571658
- Eya1 (EYA transcriptional coactivator and phosphatase 1): acts upstream of or within, IMP PMID:10471511
- Zic3 (zinc finger protein of the cerebellum 3): involved in, IMP PMID:17127413
- Hoxa1 (homeobox A1): involved in, ISO
- Mapk1 (mitogen-activated protein kinase 1): acts upstream of or within, IGI with Mapk3 PMID:18952847 | involved in, IEA
- Mapk3 (mitogen-activated protein kinase 3): acts upstream of or within, IGI with Mapk1 PMID:18952847 | involved in, IEA
